Organism: Rattus norvegicus
Source: Gene Ontology annotations
Aspect: biological process
Evidence codes: IDA direct assay; IEA electronic annotation; IMP mutant phenotype; ISO sequence orthology; ISS sequence or structural similarity

Genes annotated directly (11):
- Clcn2 (chloride voltage-gated channel 2): involved in, IEA; ISO
- Cntf (ciliary neurotrophic factor): involved in, IDA PMID:15831538
- Kcnj10 (potassium inwardly-rectifying channel, subfamily J, member 10): acts upstream of or within, ISO
- Kcnk1 (potassium two pore domain channel subfamily K member 1): involved in, ISS; IEA; ISO
- Kcnk13 (potassium two pore domain channel subfamily K member 13): involved in, ISS; ISO
- Kcnk3 (potassium two pore domain channel subfamily K member 3): involved in, IMP PMID:31347976
- Kcnk6 (potassium two pore domain channel subfamily K member 6): acts upstream of or within, ISO
- Kcnk9 (potassium two pore domain channel subfamily K member 9): involved in, ISS; IEA; ISO
- Nalcn (sodium leak channel, non-selective): involved in, ISS; ISO
- Psen1 (presenilin 1): acts upstream of or within, ISO
- Trem2 (triggering receptor expressed on myeloid cells 2): involved in, ISO

GO term: regulation of resting membrane potential
Any process that modulates the establishment or extent of a resting potential, the electrical charge across the plasma membrane, with the interior of the cell negative with respect to the exterior. The resting potential is the membrane potential of a cell that is not stimulated to be depolarized or hyperpolarized.
Identifier: GO:0060075
Synonyms: regulation of resting potential
Parent terms: is a regulation of membrane potential
